# phosphatidylinositol-3-phosphate binding (GO:0032266)

Organism: Caenorhabditis elegans
Source: WormEnrichr library Coexpression Predicted GO Molecular Function 2018
Set type: genes predicted for the term from their co-expression with genes already linked to it

Genes (143):
xpg-1, drp-1, vps-16, oma-2, cup-5, cpna-3, spas-1, puf-7, pash-1, npp-14, pold-1, sel-5, daf-18, hpr-17, C47E12.2, mre-11, atx-3, ufd-3, cec-10, tbp-1, wago-1, bath-42, gld-3, glh-3, abi-1,
samp-1, edc-3, gna-2, mig-5, clk-2, F44B9.8, inx-22, zyg-11, tdpt-1, cdc-25.1, ima-1, mes-4, cyb-2.2, nmy-2, T05H10.1, rtel-1, acl-11, kin-4, uba-1, cyb-2.1, cpb-3, inx-14, zen-4, F02E9.7, ikke-1,
hira-1, athp-2, met-2, cdc-7, K12D12.5, ythc-2, sel-10, nish-1, apc-1, cdk-8, mog-1, F55A11.4, slfl-5, ooc-3, marc-3, dhhc-3, usp28, lag-1, snpc-1.2, gphr-1, fsn-1, eif-2A, usp-46, spn-4, eri-1,
aap-1, wdr-4, dvc-1, T16G12.6, com-1, drsh-1, dut-1, ZK524.4, mut-7, erl-1, lex-1, ZK973.1, sin-3, tbc-2, mcm-10, plk-1, C17G10.1, srgp-1, kin-18, ergo-1, zipt-11, W02F12.4, tbcd-1, gei-17, ubq-1,
him-18, mom-2, air-1, ima-2, him-1, patr-1, sqv-7, pgap-1, mys-1, hop-1, imp-1, mex-6, vps-26, pak-2, rad-50, ari-1.4, tim-1, glp-1, exo-1, msh-2, cku-70, cep-1, rbg-3, puf-6, rcor-1,
uri-1, C55B6.1, nfx-1, sup-17, wee-1.3, xpo-3, mes-1, rars-2, mel-26, natc-1, pink-1, vrk-1, mtm-6, aptf-3, pos-1, orc-1, F52B5.2, mex-5
